# triglyceride binding (GO:0017129)

Organism: Mus musculus
Source: miEAA, GO Annotations indirect mature

microRNAs (31):
- mmu-miR-105
- mmu-miR-1195
- mmu-miR-1199-5p
- mmu-miR-129-5p
- mmu-miR-139-5p
- mmu-miR-1894-5p
- mmu-miR-1896
- mmu-miR-1938
- mmu-miR-207
- mmu-miR-291a-3p
- mmu-miR-294-3p
- mmu-miR-295-3p
- mmu-miR-298-5p
- mmu-miR-29a-3p
- mmu-miR-302a-3p
- mmu-miR-302b-3p
- mmu-miR-302d-3p
- mmu-miR-3082-5p
- mmu-miR-3089-5p
- mmu-miR-3110-5p
- mmu-miR-343
- mmu-miR-467b-5p
- mmu-miR-5125
- mmu-miR-5135
- mmu-miR-546
- mmu-miR-693-3p
- mmu-miR-706
- mmu-miR-709
- mmu-miR-712-5p
- mmu-miR-759
- mmu-miR-804
